# TG(22:6(4Z,7Z,10Z,13Z,16Z,19Z)/16:0/22:6(4Z,7Z,10Z,13Z,16Z,19Z))

Organism: Homo sapiens
Source: Harmonizome dataset HMDB Metabolites of Enzymes
Set type: metabolite
Association: protein-metabolite associations by manual literature curation
Measurement: association by literature curation

Genes (34):
- CPT2 (carnitine palmitoyltransferase 2)
- APOC3 (apolipoprotein C3)
- MGLL (monoglyceride lipase)
- SLC27A1 (solute carrier family 27 member 1)
- LIPF (lipase F, gastric type)
- APOA4 (apolipoprotein A4)
- DGAT2 (diacylglycerol O-acyltransferase 2)
- LIPG (lipase G, endothelial type)
- MOGAT3 (monoacylglycerol O-acyltransferase 3)
- APOB (apolipoprotein B)
- PNLIP (pancreatic lipase)
- PNPLA3 (patatin like domain 3, 1-acylglycerol-3-phosphate O-acyltransferase)
- CES1 (carboxylesterase 1)
- CETP (cholesteryl ester transfer protein)
- P4HB (prolyl 4-hydroxylase subunit beta)
- PLB1 (phospholipase B1)
- APOE (apolipoprotein E)
- MOGAT2 (monoacylglycerol O-acyltransferase 2)
- DGAT1 (diacylglycerol O-acyltransferase 1)
- LIPA (lipase A, lysosomal acid type)
- CPT1A (carnitine palmitoyltransferase 1A)
- PNPLA4 (patatin like domain 4, phospholipase and triacylglycerol lipase)
- CEL (carboxyl ester lipase)
- PNLIPRP1 (pancreatic lipase related protein 1)
- MOGAT1 (monoacylglycerol O-acyltransferase 1)
- MTTP (microsomal triglyceride transfer protein)
- LIPC (lipase C, hepatic type)
- PNLIPRP2 (pancreatic lipase related protein 2 (gene/pseudogene))
- LPL (lipoprotein lipase)
- APOA1 (apolipoprotein A1)
- LIPE (lipase E, hormone sensitive type)
- CD36 (CD36 molecule (CD36 blood group))
- CPT1B (carnitine palmitoyltransferase 1B)
- APOA5 (apolipoprotein A5)

Link: http://www.hmdb.ca/metabolites/HMDB55897
